spinal muscular atrophy with progressive myoclonic epilepsy
Caenorhabditis elegans, Alliance of Genome Resources disease annotations

A motor neuron disease characterized by severe and progressive myoclonic epilepsy and lower-motor-neuron disease that has material basis in homozygous or compound heterozygous mutation in the ASAH1 gene on chromosome 8p22.

Identifier: DOID:0111527
Synonyms: hereditary myoclonus and progressive distal muscular atrophy; hereditary myoclonus-progressive distal muscular atrophy syndrome; hereditary myoclonus with progressive distal muscular atrophy; Jankovic Rivera syndrome; SMA-PME; SMAPME
Parent terms: is a autosomal recessive disease; is a childhood spinal muscular atrophy; is a distal myopathy; is a progressive myoclonus epilepsy
Evidence codes: IEA electronic annotation

Associated genes (2):
- asah-1 (Acid ceramidase subunit beta): implicated via orthology, IEA based on ASAH1 (Hsa), Asah1 (Mmu)
- asah-2 (putative acid ceramidase): implicated via orthology, IEA based on ASAH1 (Hsa), Asah1 (Mmu)
